GO term: MAP kinase scaffold activity
Species: Candida albicans SC5314
Database: Gene Ontology annotations
Description: The binding activity of a molecule that functions as a physical support for the assembly of a multiprotein mitogen-activated protein kinase (MAPK) complex. Binds multiple kinases of the MAPKKK cascade, and also upstream signaling proteins, permitting those molecules to function in a coordinated way. Bringing together multiple enzymes and their substrates enables the signal to be transduced quickly and efficiently.
Identifier: GO:0005078
Synonyms: MAP-kinase scaffold protein activity
Parent terms: is a signaling adaptor activity; is a protein complex scaffold activity
Aspect: molecular function
Evidence codes: IBA biological aspect of ancestor; IGI genetic interaction; IPI physical interaction; ISM sequence model

Genes annotated directly (2):
- CST5 (Cst5p): enables, IGI with CGD:CAL0002805 PMID:21249169; IGI with CGD:CAL0005224, CGD:CAL0005777, CGD:CAL0005756 PMID:21221248; IPI with CGD:CAL0002805 PMID:21249169; IPI with CGD:CAL0005756, CGD:CAL0005777, CGD:CAL0005224 PMID:21221248; 1 more
- SPA2 (Spa2p): enables, IBA
